# Short Distal Phalanx

Organism: Homo sapiens
Source: Harmonizome dataset DisGeNET Gene-Disease Associations
Set type: disease
Association: gene-disease associations curated from genetic association studies
Measurement: genetic association by data aggregation from genome-wide association and other genetic association studies

Genes (8):
- BMPR1B (bone morphogenetic protein receptor type 1B)
- FLNA (filamin A)
- NOG (noggin)
- MAP3K7 (mitogen-activated protein kinase kinase kinase 7)
- TRPV4 (transient receptor potential cation channel subfamily V member 4)
- KCNH1 (potassium voltage-gated channel subfamily H member 1)
- KAT6B (lysine acetyltransferase 6B)
- COL2A1 (collagen type II alpha 1 chain)

Link: https://www.disgenet.org/browser/0/1/0/C1836674
